Organism: Homo sapiens
Source: Enrichr library Elsevier Pathway Collection
Set type: genes taking part in a curated pathway
Resource: http://www.transgene.ru/disease-pathways/

Genes (31):
- TNFRSF1A (TNF receptor superfamily member 1A)
- TNFRSF13C (TNF receptor superfamily member 13C)
- CNTN2 (contactin 2)
- TNFSF13 (TNF superfamily member 13)
- CD40 (CD40 molecule)
- CD40LG (CD40 ligand)
- TNFSF11 (TNF superfamily member 11)
- TNFSF8 (TNF superfamily member 8)
- REL (REL proto-oncogene, NF-kB subunit)
- LTBR (lymphotoxin beta receptor)
- TNFSF13B (TNF superfamily member 13b)
- PDLIM7 (PDZ and LIM domain 7)
- CHUK (component of inhibitor of nuclear factor kappa B kinase complex)
- MAP3K14 (mitogen-activated protein kinase kinase kinase 14)
- TNFRSF17 (TNF receptor superfamily member 17)
- BIRC3 (baculoviral IAP repeat containing 3)
- NFKB2 (nuclear factor kappa B subunit 2)
- RELB (RELB proto-oncogene, NF-kB subunit)
- RELA (RELA proto-oncogene, NF-kB subunit)
- TNFRSF8 (TNF receptor superfamily member 8)
- TNF (tumor necrosis factor)
- LTB (lymphotoxin beta)
- NFKB1 (nuclear factor kappa B subunit 1)
- TRAF2 (TNF receptor associated factor 2)
- TRAF3 (TNF receptor associated factor 3)
- MAP3K7 (mitogen-activated protein kinase kinase kinase 7)
- CAMLG (calcium modulating ligand)
- BIRC2 (baculoviral IAP repeat containing 2)
- TRAF6 (TNF receptor associated factor 6)
- TNFRSF13B (TNF receptor superfamily member 13B)
- TNFRSF11A (TNF receptor superfamily member 11a)

Gene list: NFKB Non-Canonical Signaling Activation in Cancer
